Set: Mouse 161 L2/3 IT ENTl
Species: Mus musculus
Database: Enrichr library Allen Brain Atlas 10x scRNA 2021
Set type: marker genes of a cell type
Resource: https://portal.brain-map.org/

Up-regulated or higher (50):
Ptpro, Gprin1, Phf3, Tmem196, Itgav, Rfx3, Abhd6, Glra3, Pde7b, Btbd3, Rhobtb2, Pgap1, Rnf141, Tmed7, Fam120a, Cpeb4, Lix1, Tlnrd1, Znrf1, Zfp697, Gpr137c, Sdc3, Gopc, Marcksl1, Brd9,
Epha10, Nudt10, Ptbp3, C2cd2l, Neurl1a, Slitrk4, Sema6a, Ankrd6, Cpd, Phactr2, Clxn, Trps1, Celf3, Sox11, Tnfrsf19, Limd2, Kcnj4, Csf2ra, Gatad1, Xist, Map9, Map2k6, Trpc1, Hacd2, Trank1

Down-regulated or lower (7):
Hcn1 Dnm3 Frmpd4 Pcdh7 Rph3a Lsamp Peg3
